# R1AL

Organism: Caenorhabditis elegans
Source: Alliance of Genome Resources curated wild-type expression

Post-embryonic cell of pedigree V5L.pppppaaa, male sensory rays, neuron, striated rootlet.

Genes expressed here (24):
- bbs-1 (BBSome complex member BBS1): (Nematoda Life Stage, in situ reporter) PMID:14520415
- bbs-2 (BBSome complex member bbs-2): (Nematoda Life Stage, in situ reporter) PMID:14520415
- bbs-5 (BBSome complex member bbs-5): (Nematoda Life Stage, in situ reporter) PMID:15137946
- bbs-8 (Tetratricopeptide repeat protein 8): (Nematoda Life Stage, in situ reporter) PMID:14520415
- ceh-13 (Homeobox protein ceh-13): (Nematoda Life Stage, in situ reporter) PMID:12812794
- che-2 (WD_REPEATS_REGION domain-containing protein): (Nematoda Life Stage, in situ reporter) PMID:10518500
- cho-1 (High-affinity choline transporter 1): (Nematoda Life Stage, in situ reporter) PMID:26705699
- dmd-3 (Doublesex- and mab-3-related transcription factor dmd-3): (Nematoda Life Stage, in situ reporter) PMID:18550714
- eat-20 (Abnormal pharyngeal pumping eat-20): (Nematoda Life Stage, immunohistochemistry) PMID:10655217
- ida-1 (Receptor-type tyrosine-protein phosphatase-like ida-1): (Nematoda Life Stage, in situ reporter) PMID:11086294
- ins-2 (putative insulin-like peptide beta-type 2): (Nematoda Life Stage, in situ reporter) PMID:11274053
- ldb-1 (LIM domain-binding protein 1;LIM interaction domain-containing protein): (Nematoda Life Stage, in situ reporter) PMID:10993673
- lov-1 (Location of vulva defective 1): (Nematoda Life Stage, in situ reporter) PMID:10517638
- mab-20 (Semaphorin-2A): (Nematoda Life Stage, in situ reporter) PMID:10648234
- mab-21 (Protein male abnormal 21): (Nematoda Life Stage, in situ reporter) PMID:11500979
- mab-23 (DM domain-containing protein mab-23): (Nematoda Life Stage, in situ reporter) PMID:12231628
- mab-3 (Protein male abnormal 3): (Nematoda Life Stage, in situ reporter) PMID:11003845
- mec-6 (Mechanosensory abnormality protein 6): (Nematoda Life Stage, in situ reporter) PMID:12478294
- osm-12 (BBSome complex member bbs-7): (Nematoda Life Stage, in situ reporter) PMID:14520415
- osm-5 (Intraflagellar transport protein 88 homolog): (Nematoda Life Stage, in situ reporter) PMID:11290289; (Nematoda Life Stage, immunohistochemistry) PMID:11290289
- pkd-2 (Polycystin-2): (Nematoda Life Stage, in situ reporter) PMID:18261976; (Nematoda Life Stage, in situ reporter) PMID:11553327; 2 more
- sop-3 (Mediator complex subunit 1;Mediator of RNA polymerase II transcription subunit 1.1): (Nematoda Life Stage, in situ reporter) PMID:11171401
- unc-130 (Forkhead box protein unc-130): (Nematoda Life Stage, in situ reporter) PMID:11018016
- unc-17 (Vesicular acetylcholine transporter unc-17): (Nematoda Life Stage, in situ reporter) PMID:26705699

Identifier: WBbt:0004052
Synonyms: V5L.pppppaaa
Parent terms: is a post-embryonic cell; is a R1A; part of ray 1 left
